Procambarus orcinus: curated Gene Ontology annotations
Source: UniProt-GOA
Evidence codes: ISS sequence or structural similarity

plasma membrane (cellular component, GO:0005886)
- RHO (Rhodopsin): located in, ISS
